Organism: Homo sapiens
Source: miEAA, GO Annotations indirect mature

microRNAs (5):
- hsa-miR-98-5p
- hsa-miR-184
- hsa-miR-196a-5p
- hsa-miR-149-5p
- hsa-let-7d-5p

microRNA set: actin cortical patch localization (GO:0051666)
